# Salivarygland

Organism: Homo sapiens
Source: Enrichr library Human Gene Atlas
Set type: genes expressed above or below average in a tissue or tissue sample
Resource: http://biogps.org/downloads/

Genes (57):
- CST5 (cystatin D)
- HTN1 (histatin 1)
- SMR3A (submaxillary gland androgen regulated protein 3A)
- CRISP3 (cysteine rich secretory protein 3)
- ODAM (odontogenic, ameloblast associated)
- DNASE2B (deoxyribonuclease 2 beta)
- PHACTR1 (phosphatase and actin regulator 1)
- CRYGS (crystallin gamma S)
- LOC124220
- CMAHP (cytidine monophospho-N-acetylneuraminic acid hydroxylase, pseudogene)
- FMN1 (formin 1)
- TFCP2L1 (transcription factor CP2 like 1)
- OR8S1 (olfactory receptor family 8 subfamily S member 1)
- FAM111B (FAM111 trypsin like peptidase B)
- NEGR1 (neuronal growth regulator 1)
- C5orf46 (chromosome 5 open reading frame 46)
- PRB4 (proline rich protein BstNI subfamily 4)
- HTN3 (histatin 3)
- MUC7 (mucin 7, secreted)
- ELF5 (E74 like ETS transcription factor 5)
- CLDN8 (claudin 8)
- BPIFA2 (BPI fold containing family A member 2)
- OPRPN (opiorphin prepropeptide)
- LPO (lactoperoxidase)
- SH3BGRL2 (SH3 domain binding glutamate rich protein like 2)
- ZNF460 (zinc finger protein 460)
- DEFB1 (defensin beta 1)
- MCRS1 (microspherule protein 1)
- FOXC1 (forkhead box C1)
- TCIM (transcriptional and immune response regulator)
- PRB1 (proline rich protein BstNI subfamily 1)
- SFRP1 (secreted frizzled related protein 1)
- PIP (prolactin induced protein)
- ERICH3 (glutamate rich 3)
- TAB3 (TGF-beta activated kinase 1 (MAP3K7) binding protein 3)
- SMR3B (submaxillary gland androgen regulated protein 3B)
- MGC10671
- CST4 (cystatin S)
- CST2 (cystatin SA)
- TRIM44 (TRIM family member 44)
- ASZ1 (ankyrin repeat, SAM and basic leucine zipper domain containing 1)
- MYO5C (myosin VC)
- MUC19 (mucin 19, oligomeric (gene/pseudogene))
- SLC31A2 (solute carrier family 31 member 2)
- PRB3 (proline rich protein BstNI subfamily 3)
- CXCL9 (C-X-C motif chemokine ligand 9)
- CA6 (carbonic anhydrase 6)
- RARRES1 (retinoic acid receptor responder 1)
- PHF6 (PHD finger protein 6)
- OR1J2 (olfactory receptor family 1 subfamily J member 2)
- PHLDA1 (pleckstrin homology like domain family A member 1)
- GSX2 (GS homeobox 2)
- CST1 (cystatin SN)
- PPARGC1A (PPARG coactivator 1 alpha)
- FIBCD1 (fibrinogen C domain containing 1)
- SLC26A9 (solute carrier family 26 member 9)
- STATH (statherin)
